Organism: Rattus norvegicus
Source: Rat Genome Database, Mammalian Phenotype annotations

Genes whose perturbation gives this phenotype (1):
- Grm2 (glutamate metabotropic receptor 2): PMID:28700935

Phenotype: abnormal extinction of cocaine self-administration
any anomaly in the reduction of cocaine seeking behavior in the absence of cocaine following acquisition of a learned response for cocaine
Identifier: MP:0020907
Parent terms: is a abnormal cocaine self-administration
